# WP_WNT_BETA_CATENIN_SIGNALING_AND_ARTD_FAMILY_MEMBERS

Organism: Homo sapiens
Source: MSigDB 2026.2.Hs, WikiPathways

Wnt Beta catenin signaling and ARTD family members

Members (15):
APC, AXIN1, BTRC, CTNNB1, CUL1, DVL1, DVL2, DVL3, PARP1, PARP10, PLK1, RBX1, SKP1, TNK1, TNK2

Exact source: WP5529
